Organism: Xenopus tropicalis
Source: Xenbase phenotype annotations

Genes whose perturbation gives this phenotype (1):
- hif1a (hypoxia inducible factor 1 subunit alpha): morpholino injection PMID:35065905

Phenotype: decreased cell migration in cranial neural crest
Decreased qualitatively cell migration in cranial neural crest.
Identifier: XPO:0103920
